Organism: Homo sapiens
Source: GenCC gene-disease validity submissions

Genes (1):
- PLOD1 (procollagen-lysine,2-oxoglutarate 5-dioxygenase 1): strong (autosomal recessive, Genomics England PanelApp); strong (autosomal recessive, Labcorp Genetics (formerly Invitae)) PMID:10874315 PMID:21699693; supportive (autosomal recessive, Orphanet) PMID:15979919 PMID:20301635; definitive (autosomal recessive, G2P) PMID:1345174 PMID:5016372; 1 more

Disease: Ehlers-Danlos syndrome, kyphoscoliotic type 1
Identifier: MONDO:0016002
